Disease: Prognathism
Species: Homo sapiens
Database: Rat Genome Database disease ontology annotations
Description: A condition marked by abnormal protrusion of the mandible. (Dorland, 27th ed)
Identifier: DOID:9003576
Synonyms: prognathisms
Parent terms: is a Jaw Abnormalities; is a Mandibular Diseases
Evidence codes: IAGP association of genotype and phenotype

Genes annotated directly (1):
- COL2A1 (collagen type II alpha 1 chain): susceptibility, IAGP PMID:24386886
